Organism: Homo sapiens
Source: Harmonizome dataset GDSC Cell Line Gene Expression Profiles
Set type: cell line
Association: gene-cell line associations by differential expression of gene across cell lines
Measurement: gene expression by microarray

High expression (53):
SLC7A11, KIF18A, TMEM165, ADAM12, TRIM48, MEOX1, IL11, DNAAF5, GCLM, ERAL1, ME3, TKT, TJP1, EBNA1BP2, SPDL1, ACKR3, UGDH, ARL4A, ERCC8, BDNF, NUCLEOLIN, DDX43, UBE2K, ERCC3, CEBPG,
OLFM1, UPF2, ENTR1, TDRD1, AFP, COL5A1, DCUN1D4, ECPAS, REXO2, CUTC, NDUFS4, NECTIN3, PAPPA2, HAS1, PALLD, IL6, AR, SERPINE1, MACF1, ANKLE2, COL4A1, DST, MAP3K14, ACTN4, DPY19L1,
FOXF2, NQO2, TGFB2

Low expression (228):
TSR2, SCAMP5, LRCH4, CHRNE, RNF17, MVK, GPR19, HADH, EAF2, GRM6, TRA, NRXN2, TOR3A, VWA5A, TONSL, RAE1, FHL5, SLAMF8, OR7E47P, ZNF85, GUK1, PRPF6, ACTN2, RHBDL1, CXCL11,
SH3PXD2A, NOS1AP, ATP6V1B1, EVI2B, MANBA, RASIP1, PHKA2, AGAP2, TMEM144, MAN1C1, DPF3, RGS13, SYP, SERF2, KLHL3, INSM1, KIR3DL1, HS3ST2, SEMA3D, PTPRH, GMPR2, RLN1, SEMA4F, MTMR10, CACNB2,
FGF17, GRIK1, DIDO1, SNTA1, SPINK5, POFUT1, OR3A3, CD40, CD1E, GP2, RTEL1, PIM2, TRPM3, FNDC8, GJB5, USP27X, ACSBG1, PCDHGC3, FBLN5, WNT3, DNAJB2, ATXN8OS, SLC35D1, JAK3, MED4,
CALM3, P3H4, RELN, PROM1, COLEC12, MMP12, SRP14, VASH1, BLK, EIF4EBP2, DUOX2, COX7A2, POU1F1, ETV1, MUC8, DIAPH3, OR10H3, FGF4, PIGR, SACK1E, SPICE1, P3H3, MAPRE1, CA5B, GFRA3,
PAFAH2, CCKBR, RPN2, LMOD1, SARDH, CLDN8, HMGN2, TM2D1, CHAD, SDS, IVD, HLF, ARF1, SLC14A2, ADCK2, NPPB, GIMAP5, TAF4, FKBP10, NDOR1, SERPINA5, ATP5ME, TEX13B, PAH, BRSK2,
NPFFR1, AMELX, TXN2, CNOT9, RNF125, CACNA1E, ANKRD55, SLC24A1, GK, RIN1, PLN, CASP5, CD52, PRSS50, CYP46A1, TIMM17B, TGM3, GUCA1B, HDAC5, ZNF835, GPR143, SSX2IP, FCGR2A, ANGPT2, INTS11,
DPT, BAIAP3, CCL19, SNTG1, MED31, ADGRF5, PVRIG, RPE65, APOBEC2, GYS1, UNC5C, OR1F2P, KCNQ2, IFI6, IL24, KCNH7, MYH7, CSH2, SLC6A4, CFAP70, ADORA1, NR4A3, CSTF1, PODNL1, KLK1,
PPP2R1A, STK11, AKR7A3, PPCDC, ECE2, NR2F1, C1QB, GNGT2, POU4F3, PPFIA4, CNKSR2, ADAM18, VWF, PPFIA3, OPRM1, ADGRG3, PIGP, APLP1, KCNF1, HDAC6, GPR27, KRT4, NAPG, PDK3, CD80,
SHC3, GJB4, GCM2, ENTPD3, KRT14, ID2B, MATN4, HLA-DRB4, ZXDB, SEMA3E, LILRA3, DDI2, SPTBN4, BMX, SLC24A2, OAZ2, ADD3, SHC2, ITK, IL2RB, NDUFA3, SOX11, GABRQ, ZNF710, CSN1S1,
KIR2DS5, H4C6, ABHD8

Set: LXF-289
